Organism: Homo sapiens
Source: Gene Ontology annotations
Aspect: molecular function
Evidence codes: IBA biological aspect of ancestor; IDA direct assay; IEA electronic annotation; IMP mutant phenotype

Genes annotated directly (4):
- ALKBH5 (alkB homolog 5, RNA demethylase): enables, IDA PMID:23177736; IDA PMID:24616105; IDA PMID:34048572; IDA PMID:35333330; 6 more
- FTO (FTO alpha-ketoglutarate dependent dioxygenase): enables, IDA PMID:25452335; IDA PMID:26457839; IMP PMID:26458103; IDA PMID:30197295; 2 more
- METTL3 (methyltransferase 3, N6-adenosine-methyltransferase complex catalytic subunit): contributes to, IMP (part of RNA stabilization; has input RNAcentral:URS000075C624_9606; directly positively regulates N6-methyladenosine-containing RNA reader activity) PMID:36354136
- METTL4 (methyltransferase 4, N6-adenosine): contributes to, IMP (part of RNA stabilization; has input RNAcentral:URS000075C624_9606; directly positively regulates N6-methyladenosine-containing RNA reader activity) PMID:36354136

GO term: mRNA N6-methyladenosine dioxygenase activity
Catalysis of the oxidative demethylation of N6-methyladenosine RNA, with concomitant decarboxylation of 2-oxoglutarate and releases oxidized methyl group on N6-methyladenosine as formaldehyde.
Identifier: GO:1990931
Synonyms: mRNA N(6)-methyladenine demethylase; mRNA N(6)-methyladenosine dioxygenase activity
Parent terms: is a oxidative RNA demethylase activity
